Organism: Homo sapiens
Source: Enrichr library Rummagene transcription factors
Set type: gene sets mined from supplementary tables of open-access papers
Resource: https://rummagene.com/

Genes (32):
MAP3K1 CDH1 MBD6 THNSL2 GPS2 KDM6A PIP4K2C CDKN1B MUC15 DMD ATP23 PIK3CA NF1 ZFP36L1 CBFB CASP8 FOXA1 PTEN GATA3 SP3 CTCF TBX3 ACVR1B EDARADD MAP2K4
TP53 NCOR1 ARID1A PIK3R1 RUNX1 MUC4 RNF146

Gene set: PMC8046804-41467 2021 22478 MOESM8 ESM.xlsx-MutSigCV Caucasian-TCGA-Supplementary Data 5 Lists Of Significant Mutations Computed With MutSig In AA Dataset MutSig File TEAD1
Study: PMC8046804
